Organism: Caenorhabditis elegans
Source: Gene Ontology annotations
Aspect: biological process
Evidence codes: IGI genetic interaction; IMP mutant phenotype

Genes annotated directly (3):
- daf-16 (Forkhead box protein O): involved in, IMP (happens during WBls:0000041) PMID:22554143
- pmk-1 (Mitogen-activated protein kinase pmk-1): involved in, IGI with vhp-1 (happens during WBls:0000109) PMID:22554143
- vhp-1 (Tyrosine-protein phosphatase vhp-1;protein-tyrosine-phosphatase): involved in, IGI with pmk-1 (happens during WBls:0000109) PMID:22554143; IMP (happens during WBls:0000109) PMID:22554143

GO term: positive regulation of defense response to bacterium
Any process that activates or increases the frequency, rate or extent of defense response to bacterium.
Identifier: GO:1900426
Synonyms: activation of defence response to bacteria; activation of defence response to bacterium; activation of defense response to bacteria; positive regulation of defence response to bacteria; positive regulation of defence response to bacterium; positive regulation of defense response to bacteria
Parent terms: is a positive regulation of response to biotic stimulus; is a positive regulation of defense response; is a positive regulation of response to external stimulus; is a regulation of defense response to bacterium
Regulates: positively regulates defense response to bacterium
